# XIAP

Organism: Homo sapiens
Source: miEAA, NPInter mature

microRNAs (149):
hsa-miR-362-5p, hsa-miR-450b-3p, hsa-miR-519d-3p, hsa-miR-548b-3p, hsa-miR-18b-5p, hsa-miR-500a-3p, hsa-miR-874-3p, hsa-miR-3065-3p, hsa-miR-548j-5p, hsa-miR-190b-5p, hsa-miR-431-5p, hsa-miR-489-3p, hsa-miR-200c-3p, hsa-miR-142-3p, hsa-miR-183-3p, hsa-miR-219a-5p, hsa-miR-381-3p, hsa-miR-135b-5p, hsa-miR-4282, hsa-miR-629-3p, hsa-miR-4315, hsa-miR-200a-3p, hsa-miR-421, hsa-miR-215-5p, hsa-miR-372-3p,
hsa-miR-655-3p, hsa-miR-548n, hsa-miR-526b-3p, hsa-miR-429, hsa-miR-23b-3p, hsa-miR-590-3p, hsa-miR-3121-3p, hsa-miR-3666, hsa-miR-449a, hsa-miR-301b-3p, hsa-miR-199a-5p, hsa-miR-300, hsa-miR-5688, hsa-miR-125b-5p, hsa-miR-3150a-3p, hsa-miR-212-3p, hsa-miR-548c-3p, hsa-miR-23c, hsa-miR-1972, hsa-miR-154-3p, hsa-miR-3119, hsa-miR-34a-3p, hsa-miR-374b-3p, hsa-miR-302b-3p, hsa-miR-7153-5p,
hsa-miR-559, hsa-miR-643, hsa-miR-18a-3p, hsa-miR-582-3p, hsa-miR-3064-3p, hsa-miR-377-3p, hsa-miR-500b-5p, hsa-miR-33b-3p, hsa-miR-802, hsa-miR-4295, hsa-miR-382-3p, hsa-miR-548d-3p, hsa-miR-10a-3p, hsa-miR-155-3p, hsa-miR-548k, hsa-miR-320d, hsa-miR-3171, hsa-miR-196b-3p, hsa-miR-320c, hsa-miR-20b-3p, hsa-miR-4329, hsa-miR-106b-3p, hsa-miR-487a-3p, hsa-miR-34c-5p, hsa-miR-93-3p,
hsa-miR-129-5p, hsa-miR-4307, hsa-miR-4429, hsa-miR-134-5p, hsa-miR-548h-5p, hsa-miR-340-3p, hsa-miR-338-3p, hsa-miR-3118, hsa-miR-192-3p, hsa-miR-33a-3p, hsa-miR-30e-3p, hsa-miR-130b-3p, hsa-miR-2115-3p, hsa-miR-542-3p, hsa-miR-130a-3p, hsa-miR-141-3p, hsa-miR-216a-3p, hsa-miR-106a-3p, hsa-miR-4676-3p, hsa-miR-589-3p, hsa-miR-365b-3p, hsa-miR-1910-5p, hsa-miR-152-3p, hsa-miR-495-3p, hsa-miR-340-5p,
hsa-miR-454-3p, hsa-miR-3125, hsa-miR-7-1-3p, hsa-miR-3164, hsa-miR-374c-5p, hsa-miR-19b-1-5p, hsa-miR-488-3p, hsa-miR-302c-3p, hsa-miR-369-3p, hsa-miR-371a-3p, hsa-miR-147b-3p, hsa-miR-20a-3p, hsa-miR-940, hsa-miR-6504-3p, hsa-miR-373-3p, hsa-miR-365a-3p, hsa-miR-299-3p, hsa-miR-29a-5p, hsa-miR-4735-5p, hsa-miR-17-3p, hsa-miR-153-5p, hsa-miR-7-2-3p, hsa-miR-149-3p, hsa-miR-202-3p, hsa-miR-493-5p,
hsa-miR-200b-5p, hsa-miR-548a-5p, hsa-miR-4782-5p, hsa-miR-190a-5p, hsa-miR-3156-5p, hsa-miR-23a-3p, hsa-miR-452-3p, hsa-miR-548w, hsa-miR-548i, hsa-miR-146b-5p, hsa-miR-146a-3p, hsa-miR-302d-3p, hsa-miR-449b-3p, hsa-miR-208b-3p, hsa-miR-616-3p, hsa-miR-379-3p, hsa-miR-3143, hsa-miR-320b, hsa-miR-410-3p, hsa-miR-494-3p, hsa-miR-200b-3p, hsa-miR-5590-3p, hsa-miR-892c-3p, hsa-miR-301a-3p
